Organism: Caenorhabditis elegans
Source: WormEnrichr library KEGG 2019
Set type: genes taking part in a curated pathway

Genes (22):
acaa-2, art-1, ech-1.1, ech-1.2, ech-6, ech-7, ech-8, ech-9, elo-5, elo-6, F54C8.1, hacd-1, hadb-1, hpo-8, let-767, mecr-1, mecr-2, ppt-1, stdh-1, stdh-2, stdh-3, stdh-4

Set: Fatty acid elongation
